# Noonan syndrome with multiple lentigines

Organism: Xenopus laevis
Source: Alliance of Genome Resources disease annotations
Evidence codes: IEA electronic annotation

A RASopathy that is characterized by autosomal dominant inheritance of brown skin spots called lentigines that are similar to freckles, heart defects, widely spaced eyes a sunken chest or protruding chest and short stature.

Associated genes (2):
- krasl.S (KRAS proto-oncogene, GTPase like S homeolog): implicated via orthology, IEA based on KRAS (Hsa)
- krasl.L (KRAS proto-oncogene, GTPase like L homeolog): implicated via orthology, IEA based on KRAS (Hsa)

Further genes annotated to more specific terms (4):
raf1.L, raf1.S, braf.S, braf.L

Identifier: DOID:14291
Synonyms: Capute-Rimoin-Konigsmark-Esterly-Richardson syndrome; Cardiocutaneous syndrome; cardio cutaneous syndrome; cardio-cutaneous syndromes; Cardiomyopathic Lentiginoses; Cardiomyopathic Lentiginosis
Parent terms: is a autosomal dominant disease; is a RASopathy; is a congenital heart disease; is a syndrome; is a pulmonary valve stenosis; is a Lentigo; is a Multiple Abnormalities; is a Craniofacial Abnormalities
Child terms with annotated genes: Noonan syndrome with multiple lentigines 2 (2); Noonan syndrome with multiple lentigines 3 (2)
